CAMK1D (calcium/calmodulin dependent protein kinase ID)
Homo sapiens, KEA3, GTEx.coexp library

Content: genes co-expressed with the kinase across GTEx samples

Co-expressed genes (300):
AAK1, ABHD8, ACSL6, ACTL6B, ACTR3B, ADCY1, ADD2, ADGRB2, ADGRB3, AGAP2, AGAP3, AGBL4, AJAP1, AK5, ANKRD34C-AS1, AP1S1, APBA1, APBA2, ARF3, ARHGEF4, ARHGEF9, ARNT2, ASPNAT, ASTN1, ATCAY,
ATL1, ATP2B2, ATP2B3, ATP6V1H, ATXN7L3, B3GNT4, BAIAP2-DT, BEND6, BRINP1, BRSK1, BSN, BTBD9, C11orf87, C2CD2L, C2orf80, CA11, CACNA1E, CACNG3, CACNG7, CADM2, CALM1, CALM3, CAMK1G, CAMK2A, CAMK2N1,
CAMKK1, CASKIN1, CCSAP, CDH9, CDK5, CDK5R1, CDK5R2, CELF2-DT, CELF4, CELF5, CEND1, CEP15, CHN1, CHRM1, CHRNB2, CIT, CLEC2L, CLSTN1, CLVS1, CNKSR2, COL26A1, CPLX1, CPNE6, CRACDL, CREG2,
CSMD1, CTNNA2, CTXN2, CYFIP2, CYRIA, DAGLA, DCTN1-AS1, DEAF1, DGKZ, DLG2, DLG4, DLGAP1, DLGAP2, DLGAP3, DNAJC5, DNM1, DPF1, EIF4E1B, ELFN2, ELMOD1, ENC1, ENTREP2, EPHX4, ERC2, FAIM2,
FAM120A2P, FAM163B, FAM171A2, FAM234B, FAM81A, FBXL16, FBXO41, FKBP1B, FOXG1, FRMPD4, FRRS1L, FSD1, FSTL4, GABBR2, GABRA1, GABRB2, GABRB3, GABRG2, GAD1, GAP43, GDAP1L1, GDPD1, GLRB, GNB1, GNG3,
GPM6A, GPR12, GPRIN1, GRIA2, GRIA3, GRIN1, GRIN2A, GRIN2B, HECW1, HPCAL4, HTR5A-AS1, ICAM5, IDS, IQSEC1, IQSEC2, ITPKA, JAKMIP1, JPH3, JPH4, KBTBD11, KCNA2, KCNAB2, KCNF1, KCNH3, KCNIP4,
KCNJ4, KCNJ9, KCNK4, KCNQ2, KCNQ3, KCNV1, KCTD16, KIAA0319, KIAA1549L, KIF1A, KIF3C, KIF5A, KIFC2, KIRREL3, KRT222, LASP1NB, LGI1, LHFPL4, LINC01122, LINC02389, LINGO1, LMTK3, LRFN2, LRRC4, LRRTM2,
LRRTM3, LRTM2, MAGEE1, MAP1A, MAP2, MAP2K4, MAP3K10, MAP7D2, MAPK1, MAPK9, MAST3, MGAT5B, MIR124-2HG, MLLT11, MYO5A, MYT1L, NAP1L2, NAPB, NCS1, NDST3, NECAP1, NELL2, NETO1, NGEF, NPM2,
NRG3, NRGN, NSF, NYAP1, OLFM1, OLFM3, OPCML, OR14I1, PACSIN1, PAK1, PANX2, PCDH8, PDPK1, PDZD4, PGBD5, PHF24, PHYHIP, PIANP, PLPPR5, PPP1R16B, PPP1R9B, PPP2R2B, PPP2R2C, PPP3CA, PPP3R1,
PPP4R4, PRKAR1B, PRKCB, PRKCG, PRKCZ, PRMT8, PRRT1, PRRT3, PTPRD-DT, RAB39B, RAB3A, RAB6B, RALYL, RAPGEF4-AS1, RASGEF1A, RGS7, RIMKLA, RIMS3, RIMS4, RNF175, RPH3A, RTN1, RTN3, RUNDC3A, SCAMP5,
SCN2B, SEPTIN3, SEPTIN5, SGTB, SH2D5, SIRPA, SLC12A5, SLC17A7, SLC25A22, SLC35F3, SLC4A10, SLC6A17, SLITRK5, SMIM45, SNAP91, SNCB, SNPH, SNTG1, SNX32, ST8SIA3, STK32C, STMN3, SULT4A1, SV2A, SV2B,
SVOP, SYN1, SYN2, SYNJ1, SYP, SYT1, SYT3, TAGLN3, TESPA1, TMEM121B, TMEM132D, TMEM132E-DT, TMEM271, TMEM59L, TSPAN7, TTBK1, UNC5A, VAMP2, VPS26B, VSNL1, VSTM2A, VSTM2A-OT1, WDR47, YWHAH, ZNF365
